# regulation of locomotion involved in locomotory behavior

Organism: Drosophila melanogaster
Source: Gene Ontology annotations
Aspect: biological process
Evidence codes: IMP mutant phenotype

Any process that modulates the frequency, rate, or extent of the self-propelled movement of a cell or organism from one location to another in a behavioral context; the aspect of locomotory behavior having to do with movement.

Genes annotated directly (1):
- Trim9 (Tripartite motif containing 9): involved in, IMP PMID:22084112

Further genes annotated to more specific terms (1):
- Ktl (Kctd12-like)

Identifier: GO:0090325
Parent terms: is a regulation of locomotion; is a regulation of behavior
Regulates: regulates locomotion involved in locomotory behavior
Child terms with annotated genes: negative regulation of locomotion involved in locomotory behavior (1)
